MP:0000597 delayed hepatic development
Mus musculus, Enrichr library MGI Mammalian Phenotype 2017

Set type: genes associated with a phenotype

Genes (9):
- Ptk2 (PTK2 protein tyrosine kinase 2)
- Tgfb1 (transforming growth factor, beta 1)
- Fam20b (FAM20B, glycosaminoglycan xylosylkinase)
- Dnm1l (dynamin 1-like)
- Icmt (isoprenylcysteine carboxyl methyltransferase)
- Bmp4 (bone morphogenetic protein 4)
- Men1 (multiple endocrine neoplasia 1)
- Eloa (elongin A)
- Rxra (retinoid X receptor alpha)
